Set: Hair/balding pattern 1 2395 1
Species: Homo sapiens
Database: Enrichr library UK Biobank GWAS v1
Set type: genes mapped to variants associated with a trait
Resource: https://www.ukbiobank.ac.uk/tag/gwas/

Genes (219):
EBF1, MPDZ, RCAN3, DIP2B, CIROZ, PDGFA, CFAP299, MYB, PPP2R3A, MEMO1, RORA, DCLK1, ELAVL4, FOXP4, SYF2, CDYL2, EDAR, EDA2R, BABAM2, ZHX3, WARS2, MSN, CMPK2, HUWE1, SOX4,
WNT10A, HINT3, MTX2, RAD51B, CEP112, EIF3H, TRPS1, GATA3, ATXN1, DDX28, EPB41L2, OFCC1, CHMP4B, FGF5, CRYAA, FGF10, MN1, MAGEH1, AFF3, AMER1, HOXC13, IRF4, ISM1, HHIP, LRP6,
IRX5, CRHR1, AUTS2, ZC3H11A, RHOBTB1, HDAC9, ANGPT1, TWIST2, RREB1, KANSL1, ASCL4, LRMDA, ZNRF3, FAAH2, KAT2B, SOX2, PTCD2, SPIN3, ZNF503, TMEM167A, KLF15, NUDCD1, SRR, SLC39A8, ALX4,
SLC30A10, BCL11A, RNLS, AIMP1, FHL3, BMP4, KRT71, ACTBL2, EPC1, SH3PXD2B, HAUS7, PRDM1, CPNE7, KCNMA1, AKAP1, NCOR2, XRN2, BCKDHA, RSPO2, FOXD2, FAM53B, OPHN1, FZD10, CCND1, RGS22,
SHB, TSPEAR-AS1, FAM9B, HAPSTR1, RANBP3, ACTL7B, MRTFB, DKK2, BCL2, TMEM131L, ZMIZ1, FYN, YIPF4, MAGED2, ZC4H2, CTPS1, MRPS22, LBH, ZIC3, PAX3, LGR4, MYOCD, AR, TFAP2C, SUCNR1,
ZEB2, KLF8, PAM, TTC34, TMEM170B, SYBU, DIO3, RUNX1, C1D, TET2, EIF4E3, ITCH, SUPT3H, UTP25, AGTR1, CLINT1, PAX1, KIRREL3, ZXDA, FADS1, DENND2A, MKLN1, TBX18, TCHH, EDEM2,
CENPW, VAPA, GSDMC, ULK4, FAF1, LINC02898, FMN1, ZNF280D, AAGAB, PRDM6, ZNF618, BLID, COMMD7, EDA, PNPT1, MRPL28, ARHGEF19, ZC3H12B, HOXD9, ZNF423, ZNF521, RNF11, EIF4G3, BICRA, SPAG17,
SP3, PTHLH, SSPN, ERRFI1, VGLL4, SEMA3D, RPLP1, ZNF462, GLI2, GORAB, NSF, CBFB, MBL2, BBX, THADA, TCF12, ATP11B, GPC1, FAR2, DLG5, TMEM74, DLL1, SLC16A10, IQGAP1, ZBTB38,
SPIN4, NMT1, METTL9, YIPF6, LAMC1, PBX1, ZBTB20, HEPH, NR2F1, FZD7, PRKCH, SLC14A2, ANKRD50, SIRAL2, TCF4, GATAD2B, TLE4, CHN2, CORT
